Organism: Homo sapiens
Source: DISEASES (Jensen lab), knowledge channel; confidence from 1 to 5

Genes annotated directly: confidence 5, MedlinePlus | confidence 4, UniProtKB-KW (8):
DNA2 SLC25A4 TK2 TWNK RNASEH1 RRM2B POLG POLG2

Genes annotated directly: confidence 4, UniProtKB-KW (5):
- TYMP (thymidine phosphorylase)
- MGME1 (mitochondrial genome maintenance exonuclease 1)
- TOP3A (DNA topoisomerase III alpha)
- DGUOK (deoxyguanosine kinase)
- RRM1 (ribonucleotide reductase catalytic subunit M1)

Genes annotated directly: confidence 5, MedlinePlus (5):
AFG3L2 MT-TI MT-TL1 OPA1 SPG7

Term: chronic progressive external ophthalmoplegia
A mitochondrial myopathy characterized by weakness of extraocular muscles, usually evident from bilateral ptosis and/or ophthalmoplegia, that has material basis in mitochondrial DNA deletions.
Identifier: DOID:12558
Synonyms: CPEO; Graefe's disease; Graefe disease; Mitochondrial Ocular Myopathy; ocular muscular dystrophy; Ocular Myopathy of Von Graefe Fuchs
Parent terms: is a ophthalmoplegia; is a mitochondrial myopathy
